# ZNF705D (zinc finger protein 705D)

Organism: Homo sapiens
Source: ChEA3 tissue library, breast
Content: genes co-expressed with the factor in samples of this tissue

Co-expressed genes (300):
TRIM51FP, SNX19P1, GXYLT1P4, BECN2, HLA-DQB3, CCER1, CICP26, AARS1P1, RP11-486E2.1, LIN28AP2, NT5C1A, RP11-718M20.5, RP11-560A7.1, CCT8L2, OR9G1, RP11-541H12.1, OR6K6, ATP5PBP6, AC068042.1, CTD-2533K21.2, RP11-174E22.2, KRT8P27, STK25P1, RP1-48J14.1, CTD-3187F8.12,
OR4C3, LL22NC03-22A12.9, CTC-425K20.1, UNC93B8, KRTAP9-7, NANOGP7, RP11-815I9.3, RP11-314N2.2, OR10AH1P, RP11-211N8.6, CICP5, RP11-182E14.1, RP11-81A22.5, DUX4L26, DUX4L37, GU182352.1, RESP18, SOCS2P1, ST6GALNAC6, IGLVIVOR22-2, SLC25A6P5, AC008746.10, MTCYBP19, HAUS8P1, AC009892.2,
AC005255.5, RP11-552O4.2, RP11-166N6.1, RP11-339B21.8, RP11-162O12.1, PLEKHG5, RP13-254B10.1, CT47A6, RBM22P5, CEACAM21, RP11-452D2.1, B3GNT6, WIZP1, H2BW2, RP11-192B18.1, ATG14, FDPSP8, RP11-66N11.6, LL22NC03-48A11.14, RCC2P8, ST7L, DUX4L17, HMGN1P32, TRPC7, AC005034.2,
PVALEF, RP11-12P19.2, GS1-466O4.3, SDCBP2P1, PRSS46P, GAS2L1, RP11-235P11.1, FKBP4P2, OR3A3, RP11-196G18.1, RPL23AP14, EXOSC4, COX15, CTC-441N14.4, AXIN1, DUX4L27, ST13P11, RP11-26C10.1, SLC22A13, HMGN2P28, MTND6P19, RP11-312J18.7, CLCNKB, RP11-591L14.1, IZUMO4,
TRPC3, CEACAM16, CABP2, RP11-74E24.2, UGT1A13P, KY, RP13-177J6.3, SPAG11A, OR4C45, RP11-106M3.2, CCT8L1P, AMMECR1LP1, BEND5, RGS8, REN, SOAT2, ACE3P, OR6Q1, AC027612.1, PRDX2P1, SLC25A3P1, RP1-102E24.6, TMED10P2, NALF2, BOLL,
CTC-339O9.2, CIMAP1D, OR51F1, UNC93B2, KRTAP6-1, TMEM198, DLGAP3, KRT18P50, ASPG, JAKMIP2, AC016700.4, RPL36AP39, RP11-188C12.2, RPS4XP1, CA10, CLDN17, OR52H1, RP11-1081L13.5, RP11-335L23.2, RP11-568G11.5, KIAA0586, CHEK2P2, MAF1, PGAM1P11, RP11-147K6.1,
FER1L5, RP11-820I16.2, NOP56P2, IGLV2-28, AC139143.2, SYN2, ECM1P1, RP11-322N21.2, AC093724.2, RP11-291C6.1, RP1-52J10.9, GS1-124K5.9, USP49, AC008694.3, RP11-270M14.1, RP11-231I13.2, DUX4L35, CCIN, OR4A15, RP11-281P11.1, ADRB3, CTD-3051L14.14, HINT2P1, WBP1LP7, EFCAB14P1,
SPATA31D4, OR3A2, TRIM7, OR13E1P, CEP43, SLC31A1P1, OR6B1, AC092610.12, RP3-431P23.2, RP11-872D17.8, KB-1517D11.2, RP11-481L19.2, SLC4A3, KRT8P42, MYLK2, MKRN2OS, RP11-46A10.6, BICD1P1, RP11-76N22.1, ADGRA1, ELOCP24, ATP6V0CP1, RP11-478C6.1, PPP2R3B, SCTR,
FGFR3P1, GSTO3P, C1QL1P1, SNX31, PPIAP13, PIWIL1, VSTM5, GALR2, VPS16, RSBN1, CATIP, AC091813.2, MBOAT4, NTF3, ZNF362, YPEL5P1, PSMC1P6, EXOC7P1, RP11-80F22.8, THRA, KRT78, USP17L4, RPL7L1P11, OR11I1P, RP11-626I20.1,
ULK4P2, PDCD6IPP2, RP11-501H19.2, AC083862.6, PSMC1P3, KAT5, DNAAF8, WI2-2118C23.2, SLC10A2, OR4C10P, ABHD17AP8, FAM166AP4, PABPC5, PHF2P2, CH507-254M2.5, SLC17A8, RP11-402K9.1, RP11-88I21.1, MYL6BP1, RP11-51E20.1, HTR3A, PLA2G5, GNL2P1, RP11-692E14.1, NR2E3,
GFRA3, ZSCAN5C, RP11-309L24.6, KRI1, TRAV20, KRT33B, AC103563.7, AC008268.2, RPS3AP50, PRRT1, RP3-461F17.2, MOG, FBXO10, CAV3, RFX4, MROH4P, OR7E46P, HLA-DPA2, CCDC200, IGHVII-53-1, OR4K12P, DUX4L34, KIF25, TEX22, RNF222,
OR5D18, RP3-474G15.1, YBX1P7, AMN, RCBTB2P1, FAM166AP7, RP11-390F4.2, KRT8P31, VTI1BP3, GEMIN8P2, CTAG1B, TMEM151B, SPMIP6, AC007559.1, RP11-84O12.3, OR2AI1P, RP11-983G14.5, VPREB1, TNK1, PIM1, CTA-268H5.9, CLUHP8, RP11-40A7.2, RP11-857B24.3, NHERF4
